PMC11952327-media-1.pdf-1-FOXD4L1_FOXD4L1
Homo sapiens, Harmonizome dataset Rummagene Transcription Factor Associations 2026

Study: PMC11952327
Set type: transcription factor
Association: gene-transcription factor associations from automated text-mining of biomedical literature
Measurement: association by text-mining

Genes (29):
LAT2, SCN9A, SYT11, FOXD4L6, LTA, ACRBP, FRG2C, HSPA1A, H3C10, FRG2B, SMPD3, H2AC12, CYP4X1, LYPD1, GPR179, CCNP, SEMA3C, MSH4, SLC7A9, CASS4, GALR2, CCDC13, AOX1, H4C3, H2AC11,
GPR39, NLRC3, MAP2, FILIP1L
